Organism: Homo sapiens
Source: Human Phenotype Ontology gene annotations

Genes with this phenotype in their diseases (1):
- FLT4 (fms related receptor tyrosine kinase 4): lymphatic malformation 1 (OMIM:153100, 10/71)

Phenotype: Upslanting toenail
Upturned concavity of toenails.
Identifier: HP:0032344
Synonyms: Ski-jump toenail; Upturned toenail
Parent terms: is a Abnormal toenail morphology
